Eucalyptus globulus: curated Gene Ontology annotations
Source: UniProt-GOA
Evidence codes: ISS sequence or structural similarity

cinnamyl-alcohol dehydrogenase activity (molecular function, GO:0045551)
- CAD (Probable cinnamyl alcohol dehydrogenase): enables, ISS

coniferyl-alcohol dehydrogenase activity (molecular function, GO:0050268)
- CAD: enables, ISS
